GO term: cytosolic [4Fe-4S] assembly scaffold complex
Species: Drosophila melanogaster
Database: Gene Ontology annotations
Description: A heterotetrameric complex with weak ATPase activity that is capable of scaffolding a 4Fe-4S (iron-sulfur) cluster. In yeast, the subunits are Nbp35 and Cfd1. In humans, the subunits are NUBP1 and NUBP2.
Identifier: GO:1904564
Synonyms: CIA scaffold complex; Nbp35-Cfd1 ATPase complex
Parent terms: is a ATPase complex; is a iron-sulfur cluster assembly complex
Aspect: cellular component
Evidence codes: ISS sequence or structural similarity

Genes annotated directly (2):
- Nubp1 (NUBP iron-sulfur cluster assembly factor 1): part of, ISS
- Nubp2 (NUBP iron-sulfur cluster assembly factor 2): part of, ISS
